microRNA set: GO0004467 long chain fatty acid coa ligase activity
Species: Homo sapiens
Database: miEAA, miRWalk GO mature

microRNAs (19):
- hsa-miR-378a-3p
- hsa-miR-155-5p
- hsa-let-7b-5p
- hsa-miR-335-5p
- hsa-miR-128-3p
- hsa-miR-34a-5p
- hsa-miR-191-5p
- hsa-miR-23a-3p
- hsa-miR-375-3p
- hsa-miR-93-3p
- hsa-miR-221-3p
- hsa-miR-340-5p
- hsa-miR-30a-5p
- hsa-miR-26b-5p
- hsa-miR-1-3p
- hsa-miR-16-5p
- hsa-miR-100-5p
- hsa-miR-192-5p
- hsa-miR-124-3p
